Organism: Homo sapiens
Source: ChEA3 tissue library, liver
Content: genes co-expressed with the factor in samples of this tissue

Co-expressed genes (300):
NFIC, BRD4, TICAM1, FBRS, DPP9, TNK2, MAP1S, MED25, ZNF865, CEBPB, SBNO2, UBALD2, CIC, SCAF1, FBRSL1, KIAA0930, RARA, SF3A2, RFX1, ZNF628, RP11-192H23.4, MAP3K10, MAP2K7, USF2, FBXL14,
SH2B2, CAPN15, RHBDF2, GSK3A, CITED4, IRS2, RIN3, KLF16, SETD1B, ATG2A, REXO1, SAMD1, CASKIN2, AP5B1, MLLT1, GMIP, MED26, EPN1, WAS, BICRA, FMNL1, TLNRD1, RP11-958N24.1, SAMD4B, ARHGDIA,
TSC22D4, SPI1, CTBP1, MBD6, TLE5, GAA, LRCH4, PRR12, ARL8A, DOT1L, BCL3, PLEKHM2, IL17RA, SETD1A, ELL, ZNF746, ZFPM1, C15orf40, NTNG2, C5AR1, AGAP2, ABHD17A, MIDN, RNF44, ZNF598,
IGHA2, KCNAB2, ZYX, RGS19, RAD23A, NCOR2, CXXC5, DGKZ, CSNK1G2, OSCAR, TNRC18, KLF2, LTBR, ARHGAP4, WIZ, MMP25, HIP1, GPR132, PRR14, SLC11A1, PGLYRP1, PIM3, TGFB1, LMTK1, DOK3,
SRCAP, ZC3H4, EGR4, TAMALIN, PRRT4, F8A1, SP2, IER5L, RAB11B, MGRN1, PKD1P1, CLCN7, PRTN3, APOBR, IGHG2, MLNR, GAS2L1, DMWD, DYNLT4, IGHA1, IGHJ3P, CTSG, MMP9, RETN, TYK2,
FIZ1, CEBPE, ELANE, DEFA1B, AZU1, PNPLA6, DEFA1, CH17-60O17.7, LTF, AGAP3, IGHV3-72, SSBP4, F8A2, UBALD1, RP11-229P13.27, SYMPK, NCF1B, CA1, ZNF787, NOTCH1, AP2A1, OSM, RAVER1, PPP1R37, ZC3H12A,
MAP7D1, PKD1, NCF1, BAG3, DEFA3, PIP5K1C, TRIM56, TLE3, MMP8, BTBD2, CENPB, HK3, RP1-85D24.3, SLC38A9, OTUD1, EGR1, ATF6B, MPO, MTCYBP22, OGFR, OR2B11, RNPEPL1, NACC2, CCDC97, RP11-1166P10.8,
ZSWIM4, FUT7, ABHD8, SOX18, GPR84, C2CD2L, ARAP1, PITPNM1, IGHV3-25, TAPBP, FLOT2, FZR1, JUNB, PML, TNS1, SHKBP1, TRABD, ANO8, APBB1IP, ALDH16A1, MNT, IGHV3-54, KIF21B, TBC1D10B, NFAM1,
NLRP3, CRTC1, ITGAX, TRIR, MYPOP, SLC43A2, MGAT1, IRF2BP1, MEF2D, ABCA2, IGHV3-7, IGHV3OR16-9, FOSB, SLC15A3, CLEC4E, TRPM2, NFIX, PLEKHO2, PREX1, HCFC1, NPRL3, MARK2, IL1R2, DEFA4, CCDC61,
RELB, AC010184.1, PRKD2, CASZ1, DEDD2, IGHV3-71, PNPLA2, CCDC88B, MOB3A, ITGAM, JUND, PLPPR2, MECP2, HNRNPUL1, PLK3, PPP6R1, ARHGEF1, PCNX3, KMT2D, SEMA6B, PLEKHH3, LOC440461, CDC42EP1, IGHV3-76, PLXNB2,
ARRB2, CREBBP, RP11-1212A22.1, CSF1R, PRAM1, FKBP8, FCAR, INTS1, EHBP1L1, GRK2, PCDHB12, IL1B, CFAP144P2, SLC8B1, PKD1P6, DOHH, CYBC1, ANKRD12, IKBKGP1, CSK, TPGS1, ABHD16B, PROSER3, ZBTB7B, PPP1R9B,
MYO9B, ZNF653, GATAD2A, KLHL21, IGHM, DUSP8P5, TSHZ2, SPPL2B, SCAMP4, FGFRL1, LLNLF-173C4.2, SOCS1, SIPA1L3, SIRPA, MZF1, GNAI2, IGHJ2P, NCKAP5L, NR1H2, PLBD2, DCAF15, SF1, ZC3H3, CLEC16A, CACTIN

Transcription factor: ZBTB7A (zinc finger and BTB domain containing 7A)
